Organism: Homo sapiens
Source: Human Phenotype Ontology gene annotations

Genes with this phenotype in their diseases (68):
- NOG (noggin): Stapes Ankylosis with Broad Thumbs and Toes (OMIM:184460, frequent)
- EP300 (EP300 lysine acetyltransferase): Rubinstein-Taybi syndrome due to CREBBP mutations (OMIM:180849, 6/6); Rubinstein-Taybi syndrome due to EP300 haploinsufficiency (ORPHA:353284, frequent); Rubinstein-Taybi syndrome due to EP300 haploinsufficiency (OMIM:613684, 13/13)
- KAT6A (lysine acetyltransferase 6A): autosomal dominant intellectual disability-craniofacial anomalies-cardiac defects syndrome (OMIM:616268, 1/5)
- CAPN15 (calpain 15): oculogastrointestinal-neurodevelopmental syndrome (OMIM:619318, 1/5)
- FEM1B (fem-1 homolog B): neurodevelopmental disorder with behavioral, ear, and skeletal abnormalities (OMIM:621263, 1/5)
- SETD2 (SET domain containing 2, histone lysine methyltransferase): Rabin-Pappas syndrome (OMIM:620155, 9/12)
- SRCAP (Snf2 related CREBBP activator protein): Floating-Harbor syndrome (OMIM:136140, 14/14); Floating-Harbor syndrome (ORPHA:2044, occasional)
- GJA5 (gap junction protein alpha 5): chromosome 1q21.1 deletion syndrome (OMIM:612474, 2/21)
- RYR1 (ryanodine receptor 1): King Denborough syndrome (OMIM:619542, 1/1)
- H3-3B (H3.3 histone B): Bryant-Li-Bhoj neurodevelopmental syndrome 2 (OMIM:619721, 1/13)
- GJA8 (gap junction protein alpha 8): chromosome 1q21.1 deletion syndrome (OMIM:612474, 2/21)
- KNL1 (kinetochore scaffold 1): microcephaly 4, primary, autosomal recessive (OMIM:604321, 4/4)
- CEP295 (centrosomal protein 295): Seckel syndrome 11 (OMIM:620767, 2/4)
- UBE2A (ubiquitin conjugating enzyme E2 A): X-linked intellectual disability, Nascimento type (ORPHA:163956, very frequent)
- CTCF (CCCTC-binding factor): CTCF-related neurodevelopmental disorder (OMIM:615502, 2/46)
- PSMD12 (proteasome 26S subunit, non-ATPase 12): Stankiewicz-Isidor syndrome (OMIM:617516, 1/6)
- SOX11 (SRY-box transcription factor 11): intellectual developmental disorder with microcephaly and with or without ocular malformations or hypogonadotropic hypogonadism (OMIM:615866, 1/2)
- HIVEP2 (HIVEP zinc finger 2): intellectual developmental disorder, autosomal dominant 43 (OMIM:616977, 2/9)
- EDEM3 (ER degradation enhancing alpha-mannosidase like protein 3): congenital disorder of glycosylation, type 2v (OMIM:619493, 4/12)
- TOP2B (DNA topoisomerase II beta): B-cell immunodeficiency, distal limb anomalies, and urogenital malformations (OMIM:609296, 2/2)
- HNRNPR (heterogeneous nuclear ribonucleoprotein R): neurodevelopmental disorder with dysmorphic facies and skeletal and brain abnormalities (OMIM:620073, 2/4)
- CNTNAP2 (contactin associated protein 2): cortical dysplasia-focal epilepsy syndrome (OMIM:610042, 1/43)
- RAC1 (Rac family small GTPase 1): intellectual developmental disorder, autosomal dominant 48 (OMIM:617751); Microcephaly-corpus callosum and cerebellar vermis hypoplasia-facial dysmorphism-intellectual disability syndrome (ORPHA:500159, occasional)
- ITCH (itchy E3 ubiquitin protein ligase): syndromic multisystem autoimmune disease due to ITCH deficiency (OMIM:613385, 1/1)
- BORCS8 (BLOC-1 related complex subunit 8): neurodegeneration, infantile-onset, with optic atrophy and brain abnormalities (OMIM:620987, 1/5)
- KMT5B (lysine methyltransferase 5B): intellectual developmental disorder, autosomal dominant 51 (OMIM:617788, 1/7)
- POC1A (POC1 centriolar protein A): short stature-onychodysplasia-facial dysmorphism-hypotrichosis syndrome (OMIM:614813, 1/5)
- CLP1 (cleavage factor polyribonucleotide kinase subunit 1): pontocerebellar hypoplasia type 10 (OMIM:615803, 2/2)
- CLCN3 (Cl-/H+ antiporter 3): neurodevelopmental disorder with hypotonia and brain abnormalities (OMIM:619512, 2/9)
- SMARCA2 (SWI/SNF related BAF chromatin remodeling complex subunit ATPase 2): intellectual disability-sparse hair-brachydactyly syndrome (OMIM:601358, 1/3)
- CTNNB1 (catenin beta 1): Intellectual disability-eye abnormalities-microcephaly-peripheral spasticity syndrome (ORPHA:404473, occasional)
- PUM1 (pumilio RNA binding family member 1): neurodevelopmental disorder with motor abnormalities, seizures, and facial dysmorphism (OMIM:620719, 2/2)
- CKAP2L (cytoskeleton associated protein 2L): Filippi syndrome (OMIM:272440)
- PCDHGC4 (protocadherin gamma subfamily C, 4): neurodevelopmental disorder with poor growth and skeletal anomalies (OMIM:619880, 1/19)
- CDC42BPB (CDC42 binding protein kinase beta): Chilton-Okur-Chung neurodevelopmental syndrome (OMIM:619841, 1/14)
- TRIP12 (thyroid hormone receptor interactor 12): Clark-Baraitser syndrome (OMIM:617752, 4/16)
- PPP1R21 (protein phosphatase 1 regulatory subunit 21): neurodevelopmental disorder with hypotonia, facial dysmorphism, and brain abnormalities (OMIM:619383, 3/3)
- BICRA (BRD4 interacting chromatin remodeling complex associated protein): Coffin-Siris syndrome 12 (OMIM:619325, 3/12)
- CREBBP (CREB binding lysine acetyltransferase): Rubinstein-Taybi syndrome due to CREBBP mutations (OMIM:180849, 6/6); Rubinstein-Taybi syndrome due to 16p13.3 microdeletion (ORPHA:353281, frequent); Rubinstein-Taybi syndrome due to CREBBP mutations (ORPHA:353277, frequent)
- RNU4-2 (RNA, U4 small nuclear 2): neurodevelopmental disorder with hypotonia, brain anomalies, distinctive facies, and absent language (OMIM:620851, 3/49)
- MED16 (mediator complex subunit 16): Guillouet-Gordon syndrome (OMIM:621220, 1/21)
- RBSN (rabenosyn, RAB effector): Kariminejad neurodevelopmental syndrome (OMIM:620937, 3/3)
- LIFR (LIF receptor subunit alpha): Stüve-Wiedemann syndrome 1 (OMIM:601559, 6/6)
- THOC6 (THO complex subunit 6): THOC6-related developmental delay-microcephaly-facial dysmorphism syndrome (ORPHA:363444, very frequent); THOC6-related developmental delay-microcephaly-facial dysmorphism syndrome (OMIM:613680, 4/4)
- TRIO (trio Rho guanine nucleotide exchange factor): intellectual developmental disorder, autosomal dominant 63, with macrocephaly (OMIM:618825, 2/7)
- ZFX (zinc finger protein X-linked): intellectual developmental disorder, X-linked, syndromic 37 (OMIM:301118, 1/18)
- AHDC1 (AT-hook DNA binding motif containing 1): AHDC1-related intellectual disability - obstructive sleep apnea - mild dysmorphism syndrome (OMIM:615829, 1/4)
- TBCD (tubulin folding cofactor D): early-onset progressive diffuse brain atrophy-microcephaly-muscle weakness-optic atrophy syndrome (OMIM:617193, 1/7)
- PQBP1 (polyglutamine binding protein 1): Renpenning syndrome (OMIM:309500, 6/27)
- CAPRIN1 (cell cycle associated protein 1): neurodevelopmental disorder with language impairment, autism, and attention deficit-hyperactivity disorder (OMIM:620782, 1/12)
- ATN1 (atrophin 1): congenital hypotonia, epilepsy, developmental delay, and digital anomalies (OMIM:618494)
- AIMP2 (aminoacyl tRNA synthetase complex interacting multifunctional protein 2): leukodystrophy, hypomyelinating, 17 (OMIM:618006, 2/4)
- ASXL3 (ASXL transcriptional regulator 3): Bainbridge-Ropers syndrome (ORPHA:352577, occasional)
- AFF3 (ALF transcription elongation factor 3): KINSSHIP syndrome (OMIM:619297, 10/18)
- ZNF148 (zinc finger protein 148): global developmental delay, absent or hypoplastic corpus callosum, and dysmorphic facies (OMIM:617260, 1/4)
- KICS2 (KICSTOR subunit 2): autosomal recessive intellectual developmental disorder 83 (OMIM:621100, 2/6)
- ZMIZ1 (zinc finger MIZ-type containing 1): neurodevelopmental disorder with dysmorphic facies and distal skeletal anomalies (OMIM:618659)
- GJA1 (gap junction protein alpha 1): oculodentodigital dysplasia (OMIM:164200)
- ZEB2 (zinc finger E-box binding homeobox 2): Mowat-Wilson syndrome (OMIM:235730, 3/3); Mowat-Wilson syndrome due to monosomy 2q22 (ORPHA:261537, frequent); Mowat-Wilson syndrome due to a ZEB2 point mutation (ORPHA:261552, frequent)
- HNRNPH2 (heterogeneous nuclear ribonucleoprotein H2): intellectual developmental disorder, X-linked, syndromic, Bain type (OMIM:300986, 3/6)
- KDM5B (lysine demethylase 5B): intellectual developmental disorder, autosomal recessive 65 (OMIM:618109, 1/3)
- MGAT2 (alpha-1,6-mannosyl-glycoprotein 2-beta-N-acetylglucosaminyltransferase): MGAT2-CDG (ORPHA:79329, occasional); MGAT2-congenital disorder of glycosylation (OMIM:212066)
- SEPHS1 (selenophosphate synthetase 1): Ververi-Brady syndrome 2 (OMIM:621325, 1/5)
- KMT2D (lysine methyltransferase 2D): choanal atresia-athelia-hypothyroidism-delayed puberty-short stature syndrome (OMIM:620186, 1/9)
- TAF6 (TATA-box binding protein associated factor 6): Alazami-Yuan syndrome (OMIM:617126, 3/4)
- KDM3B (lysine demethylase 3B): Diets-Jongmans syndrome (OMIM:618846, 6/17)
- CDH11 (cadherin 11): Elsahy-Waters syndrome (OMIM:211380)
- TWIST1 (twist family bHLH transcription factor 1): Sweeney-Cox syndrome (OMIM:617746, 1/2)

Genes in whose patients this phenotype was looked for and not seen (2):
- SETD2 : autosomal dominant intellectual developmental disorder 70 (OMIM:620157, 0/3)
- WDR83OS (WD repeat domain 83 opposite strand): neurodevelopmental disorder with variable familial hypercholanemia (OMIM:621016, 0/14)

Phenotype: Low hanging columella
Columella extending inferior to the level of the nasal base, when viewed from the side.
Identifier: HP:0009765
Synonyms: Columella, low; Columella, low hanging; Extension of the columella below the ala nasi; Low-hanging columella
Parent terms: is a Abnormal columella morphology
